optic neuropathy
Mus musculus, Mouse Genome Informatics, Mammalian Phenotype annotations of single-gene genotypes

damage of the optic nerve due to a blockage of its blood supply, to nutritional deficiencies, or to toxins

Identifier: MP:0006222
Parent terms: is a abnormal optic nerve morphology

Genes whose perturbation gives this phenotype (2):
- Elp1 (elongator complex protein 1): Elp1<tm1.2Id>/Elp1<tm1.2Id> PMID:22922231; Elp1<tm1.1Id>/Elp1<tm1.2Id> PMID:22922231
- Tdrd7 (tudor domain containing 7): Tdrd7<nmf166>/Tdrd7<nmf166> PMID:21436445
